Compound: PD194264
Species: Homo sapiens
Database: Probes & Drugs

Targets (4):
- FGFR1 (fibroblast growth factor receptor 1): biochemical pActivity 6.21
- FGFR2 (fibroblast growth factor receptor 2): biochemical pActivity 6.4
- FGFR3 (fibroblast growth factor receptor 3): biochemical pActivity 5.37
- FGFR4 (fibroblast growth factor receptor 4): inhibitor; covalent; biochemical pActivity 8.28
